fluid transport (GO:0042044)
Drosophila melanogaster, FlyEnrichr library GO Biological Process GeneRIF

Set type: genes linked to the term through PubMed papers that mention both

Genes (9):
- Wnk (Wnk kinase)
- Fas2 (Fasciclin 2)
- Irk2 (Inwardly rectifying potassium channel 2)
- fray (frayed)
- bcd (bicoid)
- Ncc69 (sodium chloride cotransporter 69)
- Dh44 (Diuretic hormone 44)
- Irk1 (Inwardly rectifying potassium channel 1)
- Lk (Leucokinin)
